Organism: Homo sapiens
Source: Harmonizome dataset TISSUES Curated Tissue Protein Expression Evidence Scores (part 2 of 3)
Set type: tissue
Association: protein-tissue associations by integrating evidence from manual literature curation
Measurement: association by literature curation

Genes, continued:
CHI3L2, PRPF31, CCNG1, SLC36A4, TMEM151B, S100PBP, GPR63, MCOLN1, NBPF5P, TEF, ATP6V0D1, VCL, ATP6V1A, XAB2, GLRX, CFAP47, KASH5, STAR, CLIP2, CASR, TM9SF4, RTN2, MCM7, NAP1L4, CRYZ,
ELP4, MPP3, NUDT21, CACNA2D1, LGALS3, UFL1, SYNE1, RASGEF1C, TTC3, TPPP, TMOD3, CPEB4, NPL, TRPV1, ANKHD1, OLFM3, AIF1, NBPF14, HAP1, AHNAK2, SPON1, AVPR1B, PODXL2, UBN2, IGF1,
SPOCD1, ALOX5, GATD1, ST6GAL2, BMP1, NDUFB5, PADI3, ZCCHC14, DOT1L, SPNS1, PTPRR, ESYT2, XRCC6, LALBA, UBA2, VPS41, SLC6A7, CDK14, NDC1, N4BP2, TBL3, NCDN, LHFPL2, AMIGO1, RPL14,
PLEKHF1, ATRIP, RABEP1, SPSB1, RAB6B, EVI2A, MYSM1, PCNX4, STX6, PITPNB, ZNF22-AS1, HS6ST1, SGPP1, SLC25A28, KIDINS220, TBXAS1, PIGX, TRIM9, MAD1L1, NR2F2, SMYD4, AMOT, RANBP10, ECE1, FEV,
SLC25A53, TXNDC11, CTDSPL, MTFMT, ACAP1, KRT1, ACTRT3, CCNDBP1, P4HTM, YES1, GCM2, SULT4A1, ATPAF1, MAP4K4, COX16, UNC79, C17orf67, CCNI, BCCIP, XPC, RFTN2, FAHD1, SLC44A5, MKX, LARP4B,
MSANTD4, MED13L, HAND1, DPP10, CARD9, AGAP11, PGK2, SFTPB, ZNF845, MDH1, SPAST, KLF6, QPCTL, MET, KIF22, TTC14, UQCRC1, NAT9, CDKL2, ZDHHC14, RTN4RL1, IFT70B, INTS12, IRF2BPL, TSPYL1,
DENND2A, AEBP2, WEE1, TENT4A, TMCO5A, ZEB1, SMAD4, PDIA6, TRIM44, EZR, FUBP1, SCG3, DUS1L, ADCK5, DCAF8, SYT4, TRAF3, CLN5, PPA2, DLG4, MIR4315-2, ZNF347, NONO, UBA52, DPH6,
CCL4L2, SUPT5H, MYL12B, EMC3, SSR3, LRP6, NPTX1, TRIM36, WDR70, LCMT2, SOS1, FAM184A, PPP6R1, PDIA3, CBY1, MAN2C1, PHOSPHO1, PI4K2B, NSMAF, FADS2, GNA13, RNPC3, CAMK2G, CROCC, TBC1D2,
NGLY1, RAB3GAP2, GDA, ALDH5A1, HIVEP2, PIGH, LONP2, GLIPR1L2, GABRA4, PSMD9, THAP5, PSMA6, S1PR2, STRBP, RPL30, ELMOD1, ZNF706, MYO15A, OLFM2, CTBS, CCNL1, EDA2R, FEM1C, DDX46, PEX12,
DMAP1, REST, POLG, RAB11FIP3, CALU, PHOX2A, ZNF157, RPS26, FANCL, KIF2A, CAPN11, RDH5, CMTM8, NUP210, FAM241A, SMAP1, OSBPL2, TMEM187, COPG2, SERINC4, CARTPT, SYN2, HGS, TGFA, DHX37,
RIPOR1, REEP2, DDIT4, LAMC2, MAGI1, TRAF4, SMG8, TTC38, PAXBP1, LRATD2, TNRC6A, MTHFS, LCE3D, GPC2, CRYZL1, KDM1A, TP53BP2, NUFIP2, NELFB, DCLK2, ARF1, CASP2, ASCL1, ATP8B2, AP2B1,
GPR35, MMP2, HAGHL, ADCYAP1, ZNF566, PREX2, TUBAL3, HYAL2, KL, ADGRL2, STIMATE, ZC3H6, OASL, ASTN2, EFTUD2, CNOT11, MAP3K4, SH3RF2, MRPL36, LRIT3, CCL1, HSD3B2, RBM4, UNC13A, TRIM34,
HSDL2, GRAMD1B, PDPR, RPS7, NRG3, CASKIN2, SLF1, PRKACA, SNPH, ULK1, LY6D, SLC4A2, C3orf18, SMYD5, PPP2R5D, CFL1, MIGA2, WDR45, TMEM203, USF3, RFPL1, KCNAB3, COX10, MGA, KIAA1549L,
NBPF4, RBM25, TMEM273, GARS1, SPATA20, BSN, PLAA, SLC15A4, RIT2, SEMA6D, MAN1C1, CLCN7, ZSCAN1, TRAM2, ARHGEF2, TMEM255A, MFN1, FGFRL1, FAN1, ARHGEF9, PTPRT, KATNBL1, RCN3, FAAP100, SMOC1,
NFRKB, SORCS3, SERPINE2, RBM12, TNFRSF25, RNF128, ZNF287, EGR3, SLC17A8, ZC3H4, RPL19, EFHC1, NYAP2, THAP12, STK4, DLD, IP6K2, ACADM, RNF180, RIF1, RPL13, GNB3, PSMB6, SLC39A14, GPAT2,
C19orf12, SHISA6, KLHL14, SHPRH, NUDT3, RBM11, PDGFRL, TMEM131L, VEPH1, SHKBP1, DENND1A, ZNF493, TMEM116, NRG1, TSPYL4, SSH1, MARF1, NSUN7, TUBGCP3, ICE1, MBNL2, SUMO1, GORASP1, SDK2, ATMIN,
BLOC1S3, LPAR6, ZNF557, UBXN1, TTBK2, PCDHB1, KLF4, ZBTB47, PAX6, CORT, GPRC5B, PHOX2B, RYR3, HPX, ETFB, DRD2, PARP3, DLGAP3, UNK, MCTP1, METTL5, CHST7, RNMT, QTRT1, NYX,
LRP5L, RHBDF1, NSFL1C, CTNNBIP1, PRDX4, ZNF638, TMEM39B, RAB1B, NACA3P, EAF1, BBS12, PWWP3B, RAB33B, RAB11A, ELOVL7, ARHGDIG, ARL17A, GPAM, AMER3, SMC1A, ELP1, HECW1, KLHL20, CECR2, CHML,
TNFAIP8, MTMR11, HSPA2, TTC41P, SCRIB, THG1L, NCAM1, NOXA1, ZDHHC17, CYGB, DAD1, C14orf180, GSTO2, AIFM2, IL12B, FANCM, ANO4, GAL3ST3, ZNF565, WDFY3, ZNF564, CADPS2, MAP7D3, THTPA, GK2,
ULK4, TBR1, APRG1, GAPT, ATL1, JCAD, DCBLD1, MEIOB, AK2, PARS2, GTF3C1, DGAT1, CNTROB, WBP2NL, TMEM87A, TUBA1B, RNF220, KCNC4, TACC1, AP2A2, CTSE, BAIAP2, MCHR1, VRK1, GFM2,
TNFSF18, RSBN1L, CFAP65, HSPA12B, INO80D, ZNF17, CDH1, ALDH7A1, ARFIP1, DGKG, PUDP, RRN3, GHRHR, PLA2G4D, GRIP1, ZNF385C, BCL7C, CCNL2, TCP11, CTSB, WFDC9, GNB1, TOMM7, OR2G3, PLA2G3,
ZNF688, ZDHHC4, NPC1, MYRFL, PDE2A, LDHAL6A, WDR82, CNOT8, SH2D3C, KLHL22, DGCR6, NKX6-2, PRM2, CLNS1A, ZNF708, CLCN4, DTX4, MAP6, SLC25A37, TAB2, TRA2B, TOR1B, NCOA5, CASD1, OGN,
HIP1, SNX18, SENP7, BMPER, DMD, CDC42SE2, GMPPB, CLEC4M, SLC12A5, CLVS2, UBAC1, OSGEP, SNRNP200, DCD, NLRC4, NT5M, B3GNT1, SCLY, PDE4B, CD44, PAQR6, CUL3, TMEM167A, RPAP2, TMTC3,
FAM234B, CLXN, PCDHB11, PNLDC1, GJA1, RGPD5, CNTNAP2, SLC19A1, LRFN4, SLC5A6, FKBP10, TMEM229B, NOG, SIPA1L1, STK26, ST3GAL6, CDH23, CGREF1, NOS1, CSKMT, NME6, CHAMP1, COPS4, SYBU, FGF7,
OLA1, VEGFB, ZNF282, HEPN1, TRIOBP, NADK, GDE1, GAREM2, MYCL, USP24, NTM, ZBTB33, DIPK2A, DHX32, STIM2, MLF1, CYP2G1P, PSMA1, MAP3K7CL, NEIL2, EXOSC3, RGCC, GOT2, CDH4, TBC1D3,
COX4I1, CXCR2, APBB1, TWF1, DZANK1, PASK, UACA, ICMT, ZP3, TAF6, UQCC6, RNF152, TBC1D7, CASP14, C9orf72, EIF1AX, PTPDC1, HBG1, SLC2A1, PPIL4, PRUNE1, RPL39P5, TBC1D3C, CRIPTO, ZMIZ2,
PSRC1, ZSCAN4, ID3, GSTP1, ATP2B1, RNF166, PLIN1, KIF1A, RASA2, CELF3, SLC13A4, E2F6, SLITRK2, SUMO3, KCNIP3, BDNF, SGCB, ASIC3, SERF1A, ABLIM3, ZNF219, TLE4, C1D, MAPKAPK5, VPS37A,
USE1, ZNF804A, SCD5, KDM2A, MAML3, ATP2B3, CERKL, ADAMTSL3, TMEM50A, CNTFR, OCRL, PML, UPRT, APAF1, DISC1, DDAH1, CCDC89, PCDH19, HBP1, RPL10A, CIP2A, JAK3, PRELID1, ATP8A1, RFX8,
TPD52, SLC25A27, BBOF1, TRADD, FGD5, RHOBTB2, PYCR1, ZNF747, DHX57, S1PR3, METTL24, CCN3, ALDH1L1, WHAMM, ZNF529, DEDD2, HP1BP3, DYNLT1, METTL18, NWD1, ZNF470, PTGR2, RPL29, PRCP, VASP,
CCPG1, TUBG2, CELF6, ZNF365, MPP4, HMBOX1, FBXO15, GNAS, ABHD12, ABL2, SLC35F3, GABRG3, ZBED5, ZNF337, ADORA3, PPME1, GRK4, RTL4, TMEM150B, ZNF682, BEX3, CLASP2, COX6A1, ACTG1, BANK1,
RGPD8, MIER2, SPATA7, CNTN5, SYNDIG1, RAB2B, KCNK15, WASF3, JRK, ZNF213, ZNF2, DESI1, NUDT9, CALB2, GAL, ATR, NRL, TET3, NVL, PGPEP1, TBC1D22B, PPP4R3A, PRDM8, HSPA1B, ENKUR,
MAB21L1, MICAL1, PHF21B, ISCA1, UBE2J2, SYVN1, TET1, HNRNPA0, DAOA, NXF5, TCEA1, PQBP1, ZMAT1, EOMES, MLC1, DOC2A, COL27A1, LRRC3B, DZIP3, DAAM1, CHRNA6, FKBP7, SCNN1B, ZNF264, GRB2,
RAB1A, KHDRBS2, MED12, MPP1, NTMT1, MICALL2, FIBCD1, SLC25A25, ELOA, HSP90AA1, RAB7A, NR2E3, LSM1, TAOK1, MTG2, IPO13, KCNJ8, KCNV1, ADGRB2, NIPBL, LGALS8, TUBGCP6, GPR21, SRGAP3, ZNF462,
STX18, KLHL4, ADRB2, DNAJC6, ZFAND2A, ANO10, NDUFB11, IP6K1, MINK1, CELF5, WWC2, ANGPT2, PSMB4, TRH, KRT17, CLIP3, HOOK3, SNHG29, FGF1, TAX1BP1, SCAMP4, SSPOP, PNPLA4, CCNH, MBD6,
CBX4, REV1, INO80, FRMD4A, CKB, BICD2, GRB7, BCAS2, SLC50A1, KLHL25, MOG, TCP10L, SLC38A1, TMEM25, RALGAPA1, SP8, GCH1, ARHGEF3, MYBPC1, SRPK3, KIAA1549, ADGRA2, GAS7, PRDX5, HACD4,
UBE2N, SPP1, PIP4K2B, KCNK9, AP4S1, CHODL, IZUMO1, EHD1, FRMD3, VASH2, ITPKB, PPTC7, GNPTAB, MIEN1, COX6A2, GALNT13, DNAJA1, NEUROD1, STUM, ZFYVE1, PRMT9, EIF4A2, GCNA, TRIP11, ACTN2,
PLCH1, ADAT1, CPA6, CDS2, KCP, IBTK, JKAMP, RXRB, SLC35D4, RAB11B, RBM23, BACH2, RSF1, MYO18A, ERH, NTS, ADGRF5, CHD7, CHST11, RAD54L2, GPR179, QSOX1, INSL3, NOTCH1, DHFR2,
TRAF1, DTNA, FOXRED2, NUP93, SPEG, PPP1R9A, KLF5, UBB, PTGER4, QTMAN, ATL3, ZGRF1, ZNF785, ATG13, HNRNPH1, ARNT, GRIK2, SUPT6H, ARAP3, ZNF410, DENND5A, U2AF1L4, OSGEPL1, KHDC1, USP20,
KCNK7, GDPD2, CSPG5, RAP1B, MYCN, TRIM69, FBXO4, POLR3K, EEF2K, CCT8L2, ZNF621, SH3BGRL, ATG2A, SPTLC1, CKMT2, RMDN3, TNKS2, TIMM44, SCRG1, ARRB2, LDLRAD2, TRAK2, TRIM2, B3GALT2, ASAH1,
RIMBP2, C1QTNF3, SAMM50, INPP5E, RPS6KA3, CDC42EP3, DTX3, CTBP1, CEP295, LAMA5, ENOPH1, MRTFB, CFDP1, MRGPRX3, CCAR1, GALNT9, PRDM11, TLCD5, GNG13, BUB1B, LMCD1, KLHDC2, CADM1, BMPR2, RPAIN,
GALNT10, MOB1B, KCNJ13, TOM1, DNAJC11, KDM8, AKAP6, NTPCR, MDGA1, INTS2, MAP2K7, CAPS, ZMYND11, RNF113A, CACNB1, CPSF2, ZC3H18, ARB2A, ENDOU, MTURN, UBE3A, PACSIN1, YDJC, STX3, ERBB2,
SNAP29, PABPC5, RAP1GDS1, RMDN2, NCALD, PACC1, TUBA4A, AK8, RPS6KA6, C1QTNF9, ATP5ME, TRIM66, PPP1R11, MACROD1, NPNT, NUDT6, ZNF511, ASPHD2, ENTPD6, ADA2, GTPBP1, CATSPERQ, PLD2, SEC61B, POLI,
WNT4, SAFB, FN3KRP, ATP13A2, MGAT2, POFUT2, PPP1R1A, SPSB4, HMBS, LYPD1, ZACN, FOXD4L1, KLF12, RPS15A, PDE4DIP, S1PR1, KIAA2013, RAB24, EFNA3, RNF34, GPX4, SCN2B, UBE4B, ZNF284, ASL,
MYO15B, PRX, ACOT7, ZMYND8, CNPY3, TMEM150C, SMC5, ANAPC10, WDR7, TYROBP, SH3BP2, ZMYND10, TMPRSS6, CCNG2, WNT10B, ZNF469, BCL7B, CAMLG, BRICD5, B4GALT6, GAD1, ATN1, SOX11, KIF26A, ATP10D,
IFT27, UFM1, TBC1D3B, P2RX3, TSBP1, SYNRG, ADAR, RASGRF2, DDAH2, FABP3, NGFR, WTAP, HCCS, FAM3C, CCT2, SMARCE1, ECHDC2, RPL9, DDN, TMEM220, ZNF398, ALDH2, SETD3, B3GAT2, GRM5,
ALDH4A1, EIF2B2, STARD7, NFYC, FAM20B, CZIB, CYB561, SLC60A2, TBC1D30, BCLAF3, HNRNPA1L2, ZNF382, CPLX2, CAV1, SENP8, PLPPR1, MSH6, FH, SUPT16H, SEMA3E, KISS1R, PI16, H4C9, GDF11, ZNF107,
CAND2, CNTNAP3, ARL17B, SLC41A3, COL23A1, SLC37A3, GGPS1, INHA, CDH17, GRIN3A, H2BC11, ZNF766, IGHA1, MEX3B, SRRD, CCDC136, ARHGEF12, CST3, RTN3, CCNT2, NTRK3, SLC30A8, GLOD4, SV2B, CWC22,
CYB5D1, VAMP7, ZCRB1, PXN, ZNF48, FAF2, RCAN3, ATG12, PSMD4, GLG1, ABTB3, N4BP1, HTR7, MNT, CNP, ERMN, KCNJ12, FGFR2, EHHADH, RALGAPA2, REPS2, IL11RA, MINPP1, MN1, KRABD1,
AKIRIN2, VCPIP1, CYSTM1, NDUFA13, RFX3, H3C1, NOS1AP, ZNF175, UBE2K, HSF2, H3C10, CHRNA2, SYNPO, SVBP, TK2, COL1A1, EIF4EBP1, TCF12, SHISA9, DIS3L2, POMGNT2, SCN11A, SPEM1, ABCG2, AKT3,
ACP6, NBEAL2, SNAP47, TCP10L3, CLK1, OR2W3, SMC3, PCDHGA12, DUSP18, KIF5A, DISP2, PFKFB3, ATG101, LRRTM2, FAM161A, AK5, ADCY3, AGTPBP1, KCTD13, SYN3, SSTR1, TMEM144, WDR47, IPMK, PPAN-P2RY11,
EML2, TMEM41B, CLTA, AQP11, MMACHC, BMP8B, NKIRAS2, PPM1H, ARF5, AKAP11, GPCPD1, CAT, MEIS2, LAMP5, ZIC1, XPO5, ANK2, WDTC1, PRMT6, CPOX, PALM2AKAP2, VGLL4, AFTPH, NALF1, HHATL,
CA10, LMAN2L, ENTPD4, TASOR, TUB, PPP2R3C, SOCS7, RPL22, TLE5, SPIDR, GPHRA, DUSP15, VPS25, SPRTN, AAMDC, BAZ2B, CENPT, DNAJC5, CTSC, IGFBP7, EIF2AK2, CHN2, CA8, TMEM126B, FITM2,
OR2A7, STAMBPL1, VKORC1, LASP1, PROM1, DKK2, RANGAP1, ANKS6, TMX3, ANK3, WNT2, TSC22D3, APH1B, SUN2, PMF1, ERN1, ZNF542P, RGS6, HSBP1, USP6NL, PI15, ZBTB40, MAPK4, PRMT1, OR2H2,
SPO11, SEMA3A, PRORP, PLCE1, PLXNB3, ZCCHC4, LSS, SCARF2, SLFNL1, ZNF664, TAGLN3, S100A16, C1GALT1C1, ATG5, PCSK9, JAK1, RAB3D, PSMA2, PAQR4, ELAPOR1, CCDC62, SLITRK6, PRPH, NLRC5, SLC4A10,
HOXD3, ATG4B, GTF3C6, EPHA10, RASSF2, SLC5A11, POLN, PPP4R1, GJB3, ZNF474, FASTKD1, KRIT1, ARV1, SNRPF, AVPI1, SMPD4, CHMP4B, FRMPD3, LPL, DRP2, ARL8A, KDM4D, RXFP4, WWC1, VAT1,
TUBB2A, H3C4, DEK, ATP8B4, DHX33, GALR1, FLVCR2, ITGA3, ICE2, TMEM140, PDCD2, RPL39, USP28, CACNG4, DIMT1, HSD17B3, NDUFAF6, ATP6V1D, RAB23, HNMT, CPSF7, GPR4, RPS6KB2, PAOX, SPMIP6,
BTN2A2, PCBP4, ELOVL5, PNPLA7, CALY, FGFR1OP2, APTX, SEPTIN4, SNTG1, WNT7A, NRIP2, LIMA1, TMEM74, POMT2, TRMT6, URB1, GPR88, UST, RBX1, GCLM, DHCR24, OTC, C12orf57, CLDN2, NAV2,
PPP2R5C, NPM1, ZFP82, PRRT2, CXCR3, HIF1AN, STARD3NL, EXOSC1, LGALS7B, CCSAP, RPF1, ATAD3A, SNRPG, PCGF5, HSPA5, MEIS3, ATG7, COL6A1, TSPOAP1, KCNMA1, ABCA11P, BTBD2, HVCN1, LRRN4, TMEM132D,
PPT1, HERC3, KCNH6, KLHL15, PIP5K1A, TACC2, TCTN3, HECTD3, NOL3, TUBGCP5, NRSN2, PSMC6, LSM14A, RRAS, NUP214, SFSWAP, NUP155, NYNRIN, STX1B, SEMA3F, SIPA1L2, ANKRD26, UNC45A, MNMIP1, JAKMIP3,
SMG6, PNMA2, RRBP1, SATB2, FASTKD3, SMIM15, FMO1, METTL2B, SPRY2, STOM, GON4L, TXNL4A, D2HGDH, THAP2, TMSB4Y, KCNB2, SLC39A12, CAAP1, RNF112, USP8, ZNF28, FBXL7, YY1, EDIL3, SETD7,
RPL21, SLC25A3, IFIT5, NAA38, NKAIN4, RAB18, STK11IP, SH3RF3, ASPHD1, MID2, TMEM68, UPF3A, HDGF, ARL3, ZNF558, ZFP30, HEATR5B, SPOCK2, FHOD3, CCL2, CEBPE, MLXIP, MIS18A, CEMIP, CLPTM1,
RAB11FIP2, PENK, COX20, FGF22, SEC14L2, CHMP3, SMN1, ZNF207, TXNDC9, PAX5, PCDH11Y, HTR1E, PPP1R16B, CDC5L, SACS, CCRL2, KCNQ3, BOP1, AIDA, LBH, RGS19, ZNF25, LDB2, TWNK, ERC2,
ZNF582, RHBDD3, REC8, SLC25A23, IL16, TIMM17B, CAMKMT, ARMCX2, PXDC1, ECEL1, STX1A, RNF6, RFT1, TYMP, PUM2, SCRN1, CRY2, SRRM4, TBC1D15, FAAP20, ZNF608, TYRO3, H2AC25, TBC1D14, ZBTB18,
CNOT12, TRIM67, FOXJ1, THAP3, MAST4, BUD13, HSD17B10, STON1, MTA3, SPC24, OR8B8, SOCS5, CLDN17, ZNF135, PLEKHH2, P3H4, CREG2, TATDN2, ASXL1, EPC2, LPCAT4, ITM2A, DEPTOR, SPRED1, SMAD7,
CDKN3, PRAME, BRF2, NFASC, GPR161, KIFAP3, SYNGR1, ATG4C, GAB3, COG3, ENTREP2, VASH1, PLAGL1, RALGDS, PPARGC1A, FBXW2, CENPU, AP3S2, ABCC5, RIPK1, PSMD12, PLCB1, SCN1B, KCNK6, LY6H,
RHOC, PDE9A, DNAH10, TLCD3B, LTBP1, KRT222, BMP10, CSTF2T, NCAM2, NQO1, NECTIN2, UBE2D3, TRMT10B, GSAP, BRPF3, SPAG6, MED21, TYW5, KCTD10, PCDHA9, ARFGAP1, ZMYM3, NUDC, HRH2, ABAT,
ZBTB39, NINL, SOX30, NPHP3, CCDC80, GPC5, ZBTB24, SGCE, ESM1, RNF141, RAD23A, SLC6A15, NEFL, CABP1, TUBB1, TPK1, ANKFY1, FHIP1B, PCBP2, DAG1, SLC29A4, APOBEC3H, DGUOK, TESPA1, ANKMY2,
PADI4, AHSA1, TESK1, CTNNA2, CFC1B, MSL3, POLG2, SLFN12, LRP10, CRMP1, FDXR, CAMK2B, INTS4, FERMT1, DNAJC19, DCTN1, RCBTB1, CCT8, KCNN1, RTN4, PPP1R18, TTC28, CDC50A, ESRRG, FTSJ1,
LAMP1, OAT, C14orf119, TMEM175, MAFB, DAB1, DDHD1, GSTT2B, SARNP, LRRC8B, IL33, TTF2, NECTIN1, STRAP, PCCB, CUEDC2, DRD5, CEP76, ECH1, NOL11, TPPP3, PRDM2, HS3ST3A1, NQO2, TAFA2,
NSF, LIN54, BNIP2, DDT, GZF1, GLE1, MYO1H, BNIP3, SNRNP35, GAMT, DAPK1, PPM1E, AMPH, CREB3, GK3, ATP6V0E2, DYRK4, CHRM1, CCDC66, SATB1, TSPAN7, CLYBL, SCYL2, RUFY3, CORO1A,
EMILIN1, CUL2, FAM174A, ADM2, USP22, MTA2, STON1-GTF2A1L, ZNF442, NDUFS3, IREB2, CLEC10A, PSTPIP1, GPI, COL9A2, BCL11A, SLC22A14, TCEAL6, RNF170, LCORL, LANCL1, CD86, ACACA, EPHA1, TUFM, TAF5,
ZFTRAF1, LDLRAD3, SLC35G2, RAD17, KIF13B, ZNF471, TNK2, GSDME, DNAAF3, DNMT3B, KIFC1, SCMH1, CHD6, BOLA2B, MAPK8IP3, DPF1, NINJ2, LRP4, NPTX2, SLC27A4, NACA, SGSM1, ADSL, TAS2R50, MOV10,
RASA4, XRN1, SLC7A8, CD2BP2, RGS9, WDR6, INTS7, H4C16, FAT3, ATRX, KCNK13, H1-8, MEGF6, COPB1, SLC10A1, CHD1L, VPS11, GABARAPL1, MBLAC2, CYP17A1, CDK12, BRAP, TMEM183A, BTRC, PKD2L1,
MKRN2, MED13, IFT56, CHD5, MPEG1, APOH, ARL6IP4, ADHFE1, DBNL, NAA60, ANKRD28, NUAK1, SAMD11, MTUS1, OPRD1, ZKSCAN5, ASPSCR1, ICAM2, GREM2, SCRT1, CNDP1, MTMR14, IFI16, TP53, DMTF1,
CYTH2, TULP2, JAKMIP2, ZNF169, KDM6A, ATP6V1C1, FBXL2, GPNMB, AMBRA1, CHRM2, CIART, RASSF5, GNPTG, MAPK10, ARL4C, PLEKHB2, KLHL7, SQOR, ZNF32, ZNF12, TBC1D23, AMPD2, SDR16C5, YTHDC2, SLC24A5,
ARHGAP20, SLC3A1, CEP89, PTPRA, RAB3IP, SEMA4C, DENND3, AIPL1, HMGB2, ORMDL1, LINGO1, DNAJC16, PNKD, ZFP62, UTP11, RCOR3, CPNE6, PRMT8, GAB2, H1-0, RAB40B, ITGB4, MTOR, POU5F1B, H4C14,
CHRNB3, KRT4, SPARCL1, RPL17, SEMA6C, ARSG, DTD1, ADA, SLC4A1, TAF7, ZNF461, MEF2C, RPP40, KLHL42, ZNF547, KNCN, PRRT1, NUPR1, SUPT7L, ZNF69, MIB2, ANGPTL7, CC2D1B, MAN1B1, HECW2,
EPC1, CHTOP, HSD17B12, PLXND1, NPFFR2, POPDC3, TSPAN5, GRID2IP, LRRTM3, SLC71A1, TP53TG5, HMG20B, NDNF, GGTA1P, ELK1, THNSL2, SPATA24, POP1, CIB1, GPKOW, BBS10, TRANK1, GPR156, PRKAB2, EFNB3,
ZNF483, LMAN1, DLK2, PCDHB6, ZNF415, ACTL6A, ASPA, FOXN4, DGLUCY, DNM3, GALNTL6, SIRT7, PRSS1, CD99L2, PPIH, LLGL1, BMP2K, CYP51A1, CCDC14, VCPKMT, CSN3, SNRPE, GRM4, BCL2L10, ANO3,
TIMM8A, ZNF567, PCYT1A, TMEM128, PSMB5, SCFD2, PRPH2, SIRPD, TICAM1, GUCY1A1, RAB4B, TRIM3, GFOD1, GABRG1, RSU1, SPEN, HMGN5, EPHA4, PIP4P1, PHTF2, RIC1, RRP7A, MLX, STT3A, ZNF292,
DPYSL3, SRP9P1, PARVG, ATP1B2, KCNJ1, PEX5L, CEP19, TBC1D13, KIF16B, SYT5, TBC1D8, CES2, SELENBP1, PLA2G15, ZNF431, DLL3, SLC6A13, ZNF668, KLK11, STAG3L1, PCMTD2, CHGA, CALCOCO1, ITSN2, HAUS5,
COL9A1, PTPRZ1, SLC35H1, DYM, PIDD1, TOR1A, ZNF468, CSK, TRNT1, ZBTB7A, FTL, SRSF3, FAM8A1, GLUL, TBC1D16, TUT7, PIP4K2A, TRAPPC4, TMEFF1, NKX2-8, TRPT1, FFAR3, C6orf62, ZBED8L, ARHGAP33,
OSR1, PCNT, PARM1, ESYT3, HNRNPL, H4C8, ASPM, GRIK1, TRMT61B, JPT1, JAM3, HIF3A, MRPS10, NUTF2, UBR2, GPSM2, TYW1B, LRRC4C, TP53I13, SLC24A1, NELL1, NOP9, ATP9A, ATP1A2, SPTLC2,
SHOC2, PDLIM2, ENSA, TRIM5, PIWIL4, PUS7L, SPECC1, ARHGAP44, POLK, SLCO1C1, OXNAD1, NIF3L1, PRKAR2B, FIBIN, HTT, TRAK1, NXN, MMS19, OR13J1, P2RX7, RASAL1, ORC4, TBCEL, NSG1, LCP1,
WDR19, PGRMC1, TMEM63B, PIK3R3, AREL1, CFI, ACSM5, KCNF1, BLVRB, PEAK1, IQCE, SLC45A4, USP10, MMADHC, SERBP1, BASP1, ILDR1, LPCAT3, SLC25A22, UBE3B, EHD3, PCDHAC2, ZFR, ARHGEF7, SET,
SVOP, DTX2, OPRM1, FAM89B, SLC30A10, GPR155, ECRG4, GSTM3, DHX36, MRPS33, BRD8, RBM4B, ZNF574, PLD6, POLR1C, ATP5F1B, ITGA1, SULT1A4, FNBP1L, SEPTIN2, CNMD, RPRML, SLC45A3, MRPL18, EXOG,
MAPRE3, MED19, ST7L, TMEM130, G3BP2, NLRP1, PNPLA3, ZNF18, VEZT, EPM2AIP1, WDR44, PHF3, SOSTDC1, TECPR1, NPY1R, GALNT17, COP1, UBA1, GPR3, C1QTNF2, EPS15L1, CSNK1A1, SYP, C1orf52, CD164,
ZZZ3, PTAFR, KCNH3, COMMD5, SEBOX, NHERF1, ARHGEF15, LMTK3, BCAT2, KDM2B, CANX, BMPR1B, TMEM98, SLC7A10, TIPARP, MAP10, PREX1, WDFY4, RPS16, ARID3B, ATP9B, FMNL2, RAB9A, RBM27, IDH3G,
LRRC4B, FBXW11, ALDH9A1, MAP7D1, CPT1C, TMEM59, SCG2, CRYL1, INPP5K, ARMCX3, ARL6IP6, UBC, ADAMTSL2, TMEM95, ZSCAN25, STMN2, FAM186B, FAM32A, LETM1, DDTL, HIRA, RNF19A, METTL4, H4C2, ALDH18A1,
MCM2, MEAF6, ACVR1B, AMT, WASHC1, RAPH1, LARGE1, SCN5A, ETV7, GPR17, SDR39U1, GAS2, KCNH4, FIZ1, TTC21B, ZKSCAN1, PPEF1, RLF, PLA1A, KRT83, ALKBH5, OCLN, ORC3, WFS1, PTPRO,
ABCF3, DCHS2, PPP4R4, DMXL2, DECR1, SLC30A6, CTNNB1, SELENOT, COG4, FSAF1, FABP5, KLHL2, CCT6A, LMNB1, MMGT1, CPNE2, TCP10L2, PRDM5, SDC4, SLC38A5, PAIP2B, GSTA4, FRMD5, HTR5A, CCL15,
PYCR3, RADX, PKNOX2, ANAPC15, RGS14, CERK, CTPS2, CHN1, VPS37C, GJB6, RAMP3, YWHAH, NLGN4X, LILRA1, RET, STKLD1, BEX5, TFE3, F8A3, HLF, PRPF18, TXNIP, ASB6, FAM110A, NRN1,
KDM3B, ACOT8, POU1F1, TPM4, AK9, RNF149, TSNARE1, IDH1, LSM4, QRFPR, CHD9, PFN2, CD248, C6orf136, RYR2, MTCH1, MAP1LC3B, SPEF2, ARPC5L, FGFR4, CSNK1G3, TCEA2, ZNF672, CACNG5, IL13RA1,
PPRC1, LBR, CD55, ARRB1, NCBP1, EP400, VAT1L, RPRD1B, L3MBTL2, TMUB2, CAMK2D, RPGRIP1L, MYOM3, UBE2E2, PTHLH, FGF10, MUC20, MKRN1, PCOLCE, GRIN2C, JAML, PUS10, GCN1, KCNH1, SLITRK4,
TMPRSS5, C5AR2, THSD7B, RILPL1, MC4R, SENP6, SRRM2, ADORA2B, OTOF, ACTL8, POU6F1, DHX29, PELI3, EXOC7, JAM2, NPM2, CNEP1R1, ABCD3, LPIN1, METTL2A, IRAK4, ATAD3B, TRIM68, RBFOX3, DLG5,
SWAP70, RHBDD1, VPS13B, ROR1, ACP5, AGT, IFT46, GTPBP3, ICA1, ACSF2, CTTNBP2NL, KCNB1, ADORA2A, RPL36A, SCIN, MED9, SDK1, DPP6, RNF169, ARF6, RAD21, SPACA4, TKT, COL5A2, SPIN3,
ARPC3, EIF3B, HLA-DRB4, PCDHB12, ADAMTS1, ZNF594, JAK2, PRR16, PIK3AP1, PPP1R12A, POM121, PPAN, LRRN1, SCOC, EVPL, SLC30A4, TREML4, PTGES2, MRGPRX2, BLVRA, CGB7, OTUD7A, NFXL1, FAM20C, NEK9,
TMEM97, PTPRN2, GMFG, EML5, SRPRA, MARCHF3, TMED8, BLOC1S1, NOTO, LUC7L3, ALG10, RPS9, C19orf47, CHL1, OSBPL8, FIGLA, PSMB7, DIS3, POFUT1, ZNF329, LZTS1, SWI5, RASL10A, ALB, WDSUB1,
NDUFAF2, ADRA1B, IL13RA2, VARS2, NEMP1, SPATA25, PORCN, RFC4, PDCL, RGS13, NUDT18, ATF5, KPNB1, GGA3, NUP54, ATP5PD, CSMD1, PIP4P2, STRA6, THAP10, AP1G1, LYPD6B, SEPTIN12, TBX3, ENTPD3,
LRP11, GRK1, DOK2, GALNT18, MRGPRF, CDK5RAP3, HERPUD1, ING5, GLYR1, ABI2, GIN1, SMG9, CATSPER3, ADAMTS9, SRSF8, ZIC4, NCKAP1, ZNF311, NAP1L3, TMBIM1, ALOX15, GDPD5, OLFM1, RTEL1, ATG3,
MRPL33, SEMA4D, PAN2, SOD2, ZNF623, SYT1, H2AC11, TBC1D8B, GPR37, CHIC1, NT5DC4, CUX2, NOL4, PTK2B, SH3BGRL2, GRIA3, FHIT, EXPH5, GTPBP8, SLC1A6, IPO4, PSENEN, CAPZA2, TCF4, RAD51D,
BACC1, LRFN5, CBFB, ADGRF3, DNAAF5, METAP1D, PPP1R27, PTP4A2, GPR85, LAPTM4B, CHID1, HSD17B4, NT5C, PPP6R3, UNC5D, PRXL2B, GSTA1, NLGN3, MAPK7, CEP164, MAL, TRIB1, SCAF4, KLHL3, IKZF4,
P2RY12, METTL15, FGD6, PPT2, ZBTB17, NOS3, CHEK1, INHBB, GABRA3, STRN3, UEVLD, POGLUT1, PPP2R1A, HS3ST1, GMPR2, LSM2, ARL1, RASGRF1, ANKRD42, NPY, CXCR4, ZNF195, GTF3A, ZMYM4, PRDX3,
GPATCH8, COX6C, U2AF1, QDPR, MAGEH1, BZW1, GTF2IRD2, BCAM, MAGOHB, SNX32, STXBP5, RAB37, TCAIM, TRIM11, ZNF43, COPZ1, ETFBKMT, KCNG3, ZCCHC7, RASL11B, KLHL13, ACAP3, EVA1C, RAVER1, LONP1,
BEGAIN, ANP32A, ANKRD34A, CLU, ARHGAP17, RPL10, CCL4L1, FSCN2, LTAP1, LARP1B, CBX5, UBE2I, RNF208, COA4, VTI1B, APC2, NIN, RAP1GAP, ISG20, ARPP21, NEDD4L, MRPS28, CTSA, ABCA3, NFKBIZ,
ENO2, PPP1R37, GAP43, ARG2, DPH5, CEND1, CRTC1, LAYN, RUFY1, MIDEAS, IFNA4, SLITRK5, BTBD10, TXNRD1, CLCN6, DPP9, RPS27A, HAT1, CDH12, CEP135, NEGR1, CRYBG3, SLC22A17, TEX35, BBS9,
DBNDD1, MC1R, DLGAP2, DYNC2LI1, MLIP, NPAS3, VPS35, CDH2, DHPS, TMEM260, C1QB, ESD, GOPC, INHBC, PIGW, PHETA1, GNA12, MTCL1, NEBL, CIAPIN1, NIM1K, ZNF804B, PKMYT1, LIN7B, PPA1,
UBE2Q1, SYPL1, THSD7A, NFKBIL1, CYLD, LGALS1, MAVS, IGFBP5, ZNF681, ZDHHC9, PRR13, SPTSSB, PPP5C, RNF2, HNRNPR, ABCB8, ALDH6A1, PGAM1, RHCE, SELENOM, CDC14A, MINDY1, FBXO8, RAPGEF5, CGB8,
ZKSCAN2, CCND1, PSMC1, ZNF527, SCAND2P, EYA2, PPP1R7, C2orf15, ORM2, MBD5, SULT1A2, PLEKHA7, STOML1, PFKFB2, CHRNB2, STPG1, ASF1A, LHX1, C1QTNF5, KIF3A, ERG28, GPR158, TAC1, FGFR3, PANK2,
APBA1, CHGB, EPHB2, ZFP14, EIF3I, CAPG, ALOX12B, RFPL2, RETREG3, TMEM14B, ADPGK, TRPM2, DUSP7, BLOC1S6, MKNK2, ZFAND6, RPS20, XKR4, GRIN2B, PNMT, LPAR5, SCAF8, GAGE2D, GGA1, RBM15B,
MPPED2, UNC93B1, PCDHA3, POU3F3, TACR3, SPIRE2, IL18RAP, BAALC, FES, CYCS, YEATS2, PPM1K, CIRBP, ZNF658, COXFA4, RASL10B, COA8, CALM2, DOK7, C1QTNF9B, AGTR1, MRPL11, PPFIA1, HPCAL1, TEK,
FAM234A, ERI2, RPL32, UQCRQ, CHD1, CABIN1, HAUS7, CEP43, EYA4, MEGF11, FUT9, CUX1, SERF1B, FBLN1, PPP2R5B, SLITRK3, MAP3K13, DOCK9, ELAVL3, PAM, GK, PAG1, ZBTB21, DCAF17, AR,
PPM1J, BAK1, RALYL, DLST, ATF3, LY6K, GTF3C3, DNAJC22, CPNE9, TBC1D10C, CTSV, PPM1B, MAMLD1, INTS8, DOLPP1, EHD4, KALRN, GCNT2, TMCO2, KDM3A, HEG1, KRTAP3-3, TXNDC16, SLC44A3, NME5,
AKAP7, FBXO3, SPOCK1, TCEAL3, PPP1R26, PSMB2, ENPP6, COPS8, COX6B1, ZFP90, NRM, CIC, APOL2, DOCK11, EFEMP2, GDAP1, NLGN2, BCAN, TAFA5, BTBD7, TRPC3, GGA2, TSC22D2, HOGA1, LRRC15

Set: brain
1: The portion of the vertebrate central nervous system that constitutes the organ of thought and neural coordination, includes all the higher nervous centers receiving stimuli from the sense organs and interpreting and correlating them to formulate the motor impulses, is made up of neurons and supporting and nutritive structures, is enclosed within the skull, and is continuous with the spinal cord through the foramen magnum. Also named encephalon. 2: A nervous center in invertebrates comparable in position and function to the vertebrate brain. (BRENDA Tissue and Enzyme Source Ontology, BTO_0000142)
